glycogenin glucosyltransferase activity
Canis lupus familiaris, Gene Ontology annotations

Catalysis of the reaction: UDP-glucose + glycogenin = UDP + glucosylglycogenin. This first reaction is a self glucosylation. Further UDP-glucose goups are added to the [1,4-alpha-D-glucosyl](n) group of glycogenin until a length of about 5-13 residues.

Identifier: GO:0008466
Synonyms: 1,4alpha-glucan-protein synthase (UDP-forming) activity; alpha-1,4-glucan-protein synthase (UDP-forming) activity
Parent terms: is a UDP-glucosyltransferase activity
Aspect: molecular function
Evidence codes: IEA electronic annotation

Genes annotated directly (2):
- GYG1 (glycogenin 1): enables, IEA
- GYG2 (glycogenin 2): enables, IEA
